Disease: autosomal dominant nonsyndromic deafness 40
Species: Danio rerio
Database: Alliance of Genome Resources disease annotations
Description: An autosomal dominant nonsyndromic deafness that has material basis in mutation in the CRYM gene on chromosome 16p12.
Identifier: DOID:0110566
Synonyms: autosomal dominant deafness 40; AUTOSOMAL DOMINANT NONSYNDROMIC HEARING LOSS 40; DFNA40
Parent terms: is a autosomal dominant nonsyndromic deafness
Evidence codes: IEA electronic annotation

Associated genes (1):
- crym (crystallin, mu): implicated via orthology, IEA based on CRYM (Hsa)
